# flunisolide

Organism: Homo sapiens
Source: Probes & Drugs

Targets (6):
- ABCB11 (ATP binding cassette subfamily B member 11): biochemical pActivity 4.11
- ADRA1A (adrenoceptor alpha 1A): cellular pActivity 7.32
- ADRA2A (adrenoceptor alpha 2A): cellular pActivity 5.7
- HTR1A (5-hydroxytryptamine receptor 1A): cellular pActivity 6.25
- NR3C1 (nuclear receptor subfamily 3 group C member 1): agonist; biochemical pActivity 8.62; cellular pActivity 8.44; drug target
- PGR (progesterone receptor): biochemical pActivity 6.89
